# nephroblastoma

Organism: Saccharomyces cerevisiae S288C
Source: Alliance of Genome Resources disease annotations
Evidence codes: IEA electronic annotation

A kidney cancer that affects the kidneys and typically occuring in children.

Associated genes (15):
- MET12 (methylenetetrahydrofolate reductase (NAD(P)H) MET12): implicated via orthology, IEA based on MTHFR (Hsa)
- SSD1 (mRNA-binding translational repressor SSD1): implicated via orthology, IEA based on DIS3L2 (Hsa)
- MET13 (methylenetetrahydrofolate reductase (NAD(P)H) MET13): implicated via orthology, IEA based on MTHFR (Hsa)
- VPS73 (putative sugar transporter): marker via orthology, IEA based on SLC2A1 (Hsa)
- STE6 (ATP-binding cassette a-factor transporter STE6): marker via orthology, IEA based on ABCB1 (Hsa)
- EST2 (telomerase reverse transcriptase): marker via orthology, IEA based on TERT (Hsa)
- POL30 (proliferating cell nuclear antigen): marker via orthology, IEA based on PCNA (Hsa)
- MRL1 (Mrl1p): implicated via orthology, IEA based on IGF2R (Hsa)
- VVS1 (Vvs1p): marker via orthology, IEA based on SLC2A1 (Hsa)
- CLA4 (serine/threonine protein kinase CLA4): marker via orthology, IEA based on PAK1 (Hsa)
- SKM1 (putative serine/threonine protein kinase SKM1): marker via orthology, IEA based on PAK1 (Hsa)
- STE20 (mitogen-activated protein kinase kinase kinase kinase STE20): marker via orthology, IEA based on PAK1 (Hsa)
- CAK1 (cyclin-dependent protein kinase-activating kinase CAK1): marker via orthology, IEA based on CDK4 (Hsa)
- TOP2 (DNA topoisomerase 2): marker via orthology, IEA based on TOP2A (Hsa)
- RPH1 (Rph1p): marker via orthology, IEA based on KDM4D (Hsa)

Further genes annotated to more specific terms (1):
NPL6

Identifier: DOID:2154
Synonyms: bilateral Wilms tumor; childhood renal Wilms' cancer; nephroblastomas; renal Wilms tumor; Wilm's tumor; Wilms tumor
Parent terms: is a kidney cancer; is a Complex and Mixed Neoplasms; is a Hereditary Neoplastic Syndromes
Child terms with annotated genes: Perlman syndrome (1); renal Wilms' tumor (1)
